GO0009451 rna modification
Mus musculus, miEAA, miRWalk GO mature

microRNAs (2):
- mmu-miR-425-5p
- mmu-miR-124-3p
